MP:0004395 increased cochlear inner hair cell number
Mus musculus, Enrichr library MGI Mammalian Phenotype 2017

Set type: genes associated with a phenotype

Genes (12):
Chd7, Eya1, Nog, Jag2, Cdkn1b, Hes5, Ptk7, Jag1, Six1, Fgfr1, Emx2, Nr2f1
